# extraskeletal myxoid chondrosarcoma

Organism: Rattus norvegicus
Source: Alliance of Genome Resources disease annotations
Evidence codes: IEA electronic annotation

A chondrosarcoma that is located in exclusively soft tissue and that is characterized by the presence of chondroblast-like cells in a myxoid stroma and a multinodular growth pattern.

Associated genes (1):
- Nr4a3 (nuclear receptor subfamily 4, group A, member 3): implicated via orthology, IEA based on NR4A3 (Hsa)

Identifier: DOID:4549
Synonyms: EMC; extraosseous chondrosarcoma; myxoid extraosseous chondrosarcoma; TAF15-RELATED CONDITION
Parent terms: is a chondrosarcoma
